GO term: axonal transport
Species: Mus musculus
Database: Gene Ontology annotations
Description: The directed movement of organelles or molecules along microtubules in axons.
Identifier: GO:0098930
Synonyms: axon cargo transport; axoplasmic transport
Parent terms: is a axo-dendritic transport
Child terms with annotated genes: anterograde axonal transport (47); retrograde axonal transport (22); axonal transport of mitochondrion (23); axonal transport of messenger ribonucleoprotein complex (1)
Aspect: biological process
Evidence codes: IDA direct assay; IEA electronic annotation; IEP expression pattern; IGI genetic interaction; IMP mutant phenotype; ISO sequence orthology

Genes annotated directly (5):
- Agbl4 (ATP/GTP binding protein-like 4): acts upstream of or within, IGI with Agbl4 (occurs in cerebral cortex) PMID:30420556
- Agtpbp1 (ATP/GTP binding protein 1): acts upstream of or within, IGI with Agbl4 (occurs in cerebral cortex) PMID:30420556
- Atg16l1 (autophagy related 16 like 1): involved in, IDA (occurs in glutamatergic synapse) PMID:32210230; IEP (occurs in glutamatergic synapse) PMID:32210230; IMP (occurs in glutamatergic synapse) PMID:32210230
- Atg5 (autophagy related 5): involved in, IDA (occurs in glutamatergic synapse) PMID:32210230; IEP (occurs in glutamatergic synapse) PMID:32210230; IMP (occurs in glutamatergic synapse) PMID:32210230
- Tmem230 (transmembrane protein 230): involved in, IEA; ISO

Further genes annotated to more specific terms (66):
Hsbp1, Kifc2, Snapin, Armcx3, Kif3a, Kif5a, Arl8b, Armcx1, Kif5b, Bloc1s6, Bsn, Ap3m1, Hdac6, Hap1, Uchl1, Nefl, Hif1a, Kif1c, Cttn, Bloc1s2, Kif5c, Map6, Tmem108, Bloc1s1, Kif1b,
Rab21, Dync1h1, Pafah1b1, Trim46, Bloc1s3, Sod1, Bloc1s4, Terf2, Madd, Kif1a, Ap3m2, Neto1, Ap3d1, Dtnbp1, Trak1, Ap3s2, Ndel1, Ap3b2, Ap3b1, Kif21a, Mapk8ip3, Armcx6, Map1a, Kif2a, Dst,
Caly, Mgarp, Armcx2, Actr10, Rab27b, Ap3s1, Sybu, Armc10, Nefh, Arl8a, Hspb1, Spast, Ank3, Spg7, Bloc1s5, Dlg2
